# positive regulation of endocytosis (GO:0045807)

Organism: Caenorhabditis elegans
Source: WormEnrichr library GO Biological Process GeneRIF Predicted zscore
Set type: genes predicted for the term from their co-expression with genes already linked to it

Genes (200):
unc-44, klp-4, gem-1, kin-1, che-12, unc-14, atgp-1, F32B5.7, T19D12.2, unc-53, F21C10.3, aex-3, bar-1, saeg-1, lin-18, crim-1, unc-82, nrx-1, C26D10.6, pes-7, nhr-120, M04C3.1, T19D12.6, plc-1, exp-2,
clp-4, trk-1, mrp-2, egl-15, lfi-1, F13D2.1, ampd-1, ilcr-1, T12A7.2, frm-3, unc-68, rpy-1, npr-28, jph-1, F55H12.3, fln-2, ptp-1, gcy-22, hda-4, gid-2, kcc-2, F57C7.4, unk-1, tpa-1, spv-1,
nhr-126, F28C1.3, egl-44, drh-2, ipla-7, lgc-39, cpna-5, ncr-1, fbxl-1, camt-1, K09E9.1, kcnl-3, max-1, slo-1, lin-2, acy-1, gon-2, F46G10.2, kin-2, R05G6.10, C34F6.10, scd-2, tom-1, gcy-28, hir-1,
pdfr-1, unc-9, F21D12.3, rbc-1, soc-2, dnbp-1, egl-19, ncx-2, exc-5, syd-1, unc-10, T28F3.5, unc-83, B0546.3, W05F2.7, ptp-3, ZC443.4, qui-1, K03A11.5, mca-3, dmsr-1, acy-3, cpna-1, H11E01.3, gbb-2,
nhx-4, mlk-1, wdfy-3, unc-13, rbf-1, bug-1, tep-1, unc-104, unc-2, rig-1, itx-1, T13H5.1, nep-11, tps-1, T01E8.1, vhp-1, mig-39, nca-2, mgl-2, gbb-1, dgk-5, gei-1, cca-1, unc-64, marc-5,
ceh-18, rskn-2, unc-18, gpcp-1, rig-6, let-23, abts-3, F25F8.1, slo-2, K05F1.6, adah-1, unc-79, nhr-45, egl-8, B0198.3, cla-1, tub-2, daf-7, rhgf-1, unc-103, syx-2, frm-7, mpz-1, unc-16, unc-80,
cccp-1, dop-5, dep-1, lin-59, sma-9, osm-1, F54D1.6, par-1, exc-7, ZC190.4, unc-73, klc-2, pef-1, T23F2.2, pde-4, C44H9.5, lin-14, bam-2, lev-10, ace-2, che-3, hlh-11, epg-5, nep-21, mrp-1,
tax-6, lim-9, lpr-2, kin-29, C14A4.12, catp-7, pitp-1, dlk-1, hif-1, wdr-62, olrn-1, dop-2, abt-2, pamn-1, K02A6.3, unc-36, egl-10, tmc-1, unc-43, nhr-14, ifo-1, cest-26, F35B12.10, R07E4.1, arcp-1
